Relations of Homo sapiens IGF2BP1 in MSigDB transcription factor motif sets, through Pathway Commons

IGF2BP1 has its expression controlled by ARNT; EGR1; EGR2; EGR3; EGR4; ETS2; GTF3A; HIF1A; HMGA1; HNF4A; LEF1; MAX; MAZ; MEIS1; MYC; MYCN; MYOD1; MYOG; NR2F2; ONECUT1; PAX2; PAX4; PPARA; RREB1; SOX9.
IGF2BP1 has its expression controlled by SP1; SPZ1; SREBF1; TCF3; TFAP2A; TFAP2C; ZBTB14; ZEB1.